Disease: Irregular epiphyses
Species: Homo sapiens
Database: DisGeNET, all sources
UMLS: C1846449
Class: Finding

Score 0.1 to 0.3 (15):
ACAN, COL9A1, COL9A2, COL9A3, COMP, SLC26A2, KIF22, MATN3, TRAPPC2, TRIP11, CHST3, SIK3, NANS, DYM, RNU4ATAC
